Organism: Danio rerio
Source: Alliance of Genome Resources disease annotations
Evidence codes: IC inferred by curator; IEA electronic annotation; TAS traceable author statement

Associated genes (75):
- actb1 (actin, beta 1): implicated via orthology, IEA based on ACTB (Hsa)
- actb2 (actin, beta 2): implicated via orthology, IEA based on ACTB (Hsa)
- adamts13 (ADAM metallopeptidase with thrombospondin type 1 motif, 13): implicated via orthology, IEA based on ADAMTS13 (Hsa)
- brip1 (BRCA1 interacting DNA helicase 1): implicated via orthology, IEA based on BRIP1 (Hsa)
- c3a.1 (complement C3a, tandem duplicate 1): implicated via orthology, IEA based on C3 (Rno)
- c3a.2 (complement C3a, tandem duplicate 2): implicated via orthology, IEA based on C3 (Rno)
- c3a.4 (complement C3a, tandem duplicate 4): implicated via orthology, IEA based on C3 (Rno)
- ccl38.1 (chemokine (C-C motif) ligand 38, duplicate 1): implicated via orthology, IEA based on CCL2 (Hsa)
- ccl38.6 (chemokine (C-C motif) ligand 38, duplicate 6): implicated via orthology, IEA based on CCL2 (Hsa)
- cfh (complement factor H): implicated via orthology, IEA based on CFH (Hsa)
- cfhl1 (complement factor H like 1): implicated via orthology, IEA based on CFH (Hsa)
- cfhl2 (complement factor H like 2): implicated via orthology, IEA based on CFH (Hsa)
- cfi (complement factor I): implicated via orthology, IEA based on CFI (Hsa)
- cpb2 (carboxypeptidase B2 (plasma)): implicated via orthology, IEA based on CPB2 (Hsa)
- cycsa (cytochrome c, somatic a): implicated via orthology, IEA based on CYCS (Hsa)
- cycsb (cytochrome c, somatic b): implicated via orthology, IEA based on CYC1 (Sce), CYCS (Hsa)
- dbr1 (debranching RNA lariats 1): implicated via orthology, IEA based on DBR1 (Hsa)
- etv6 (ETS variant transcription factor 6): implicated via orthology, IEA based on ETV6 (Hsa)
- f3a (coagulation factor III, tissue factor a): implicated via orthology, IEA based on F3 (Hsa)
- f3b (coagulation factor III, tissue factor b): implicated via orthology, IEA based on F3 (Hsa)
- f7 (coagulation factor VII): implicated via orthology, IEA based on F7 (Hsa)
- f7i (coagulation factor VIIi): implicated via orthology, IEA based on F7 (Hsa)
- fgg (fibrinogen gamma chain): marker via orthology, IEA based on FGG (Hsa)
- fli1 (Fli-1 proto-oncogene, ETS transcription factor): implicated via orthology, IEA based on FLI1 (Hsa)
- fli1rs (Fli-1 proto-oncogene, ETS transcription factor-related sequence): implicated via orthology, IEA based on FLI1 (Hsa)
- fyb1b (FYN binding protein 1 b): implicated via orthology, IEA based on FYB1 (Hsa)
- gale (UDP-galactose-4-epimerase): implicated via orthology, IEA based on GAL10 (Sce), GALE (Hsa)
- gata1a (GATA binding protein 1a): implicated via orthology, IEA based on GATA1 (Hsa), Gata1 (Mmu)
- gata1b (GATA binding protein 1b): implicated via orthology, IEA based on GATA1 (Hsa), Gata1 (Mmu)
- gne (glucosamine (UDP-N-acetyl)-2-epimerase/N-acetylmannosamine kinase): implicated via orthology, IEA based on GNE (Hsa)
- hbl1 (hexose-binding lectin 1): implicated via orthology, IEA based on MBL2 (Hsa)
- hbl2 (hexose-binding lectin 2): implicated via orthology, IEA based on MBL2 (Hsa)
- hbl4 (hexose-binding lectin 4): implicated via orthology, IEA based on MBL2 (Hsa)
- ikzf5 (IKAROS family zinc finger 5): implicated via orthology, IEA based on IKZF5 (Hsa)
- il10 (interleukin 10): marker via orthology, IEA based on IL10 (Hsa) | implicated via orthology, IEA based on IL10 (Hsa)
- il1b (interleukin 1, beta): implicated via orthology, IEA based on IL1B (Hsa)
- il6 (interleukin 6 (interferon, beta 2)): marker via orthology, IEA based on IL6 (Hsa)
- itga2.2 (integrin subunit alpha 2, tandem duplicate 2): implicated via orthology, IEA based on ITGA2 (Hsa)
- itga2.3 (integrin, alpha 2 (CD49B, alpha 2 subunit of VLA-2 receptor), tandem duplicate 3): implicated via orthology, IEA based on ITGA2 (Hsa)
- itga2b (integrin subunit alpha 2b): implicated via orthology, IEA based on ITGA2B (Hsa)
- itgb3a (integrin subunit beta 3a): implicated via orthology, IEA based on ITGB3 (Hsa)
- itgb3b (integrin subunit beta 3b): implicated via orthology, IEA based on ITGB3 (Hsa)
- itpa (inosine triphosphatase (nucleoside triphosphate pyrophosphatase)): implicated via orthology, IEA based on ITPA (Hsa)
- kdsr (3-ketodihydrosphingosine reductase): implicated, TAS PMID:30467204
- mastl (microtubule associated serine/threonine kinase-like): implicated via orthology, IEA based on MASTL (Hsa)
- mbl2 (mannose binding lectin 2): implicated via orthology, IEA based on MBL2 (Hsa)
- mpl (MPL proto-oncogene, thrombopoietin receptor): implicated via orthology, IEA based on MPL (Hsa) | marker via orthology, IEA based on Mpl (Rno)
- mthfr (methylenetetrahydrofolate reductase (NAD(P)H)): implicated via orthology, IEA based on MTHFR (Hsa)
- myh9a (myosin, heavy chain 9a, non-muscle): implicated via orthology, IEA based on MYH9 (Hsa)
- myh9b (myosin, heavy chain 9b, non-muscle): implicated via orthology, IEA based on MYH9 (Hsa)
- nos2a (nitric oxide synthase 2a, inducible): marker via orthology, IEA based on Nos2 (Rno)
- nos2b (nitric oxide synthase 2b, inducible): marker via orthology, IEA based on Nos2 (Rno)
- ptprja (protein tyrosine phosphatase receptor type Ja): implicated, IC PMID:30591527 | implicated via orthology, IEA based on PTPRJ (Hsa)
- ptprjb.1 (protein tyrosine phosphatase receptor type Jb, tandem duplicate 1): implicated via orthology, IEA based on PTPRJ (Hsa)
- ptprjb.2 (protein tyrosine phosphatase receptor type Jb, tandem duplicate 2): implicated via orthology, IEA based on PTPRJ (Hsa)
- rap1b (RAP1B, member of RAS oncogene family): implicated via orthology, IEA based on RAP1B (Hsa)
- src (SRC proto-oncogene, non-receptor tyrosine kinase): implicated via orthology, IEA based on SRC (Hsa)
- tbxa2r (thromboxane A2 receptor): implicated via orthology, IEA based on Tbxa2r (Rno)
- thpo (thrombopoietin): implicated, TAS (szy6) PMID:35622056 | implicated via orthology, IEA based on THPO (Hsa)
- tnfa (tumor necrosis factor a (TNF superfamily, member 2)): implicated via orthology, IEA based on TNF (Hsa) | marker via orthology, IEA based on TNF (Hsa)
- tnfb (tumor necrosis factor b (TNF superfamily, member 2)): implicated via orthology, IEA based on TNF (Hsa) | marker via orthology, IEA based on TNF (Hsa)
- tuba1a (tubulin, alpha 1a): implicated via orthology, IEA based on TUB1 (Sce), TUB3 (Sce)
- tuba1b (tubulin, alpha 1b): implicated via orthology, IEA based on TUB1 (Sce), TUB3 (Sce)
- tuba2 (tubulin, alpha 2): implicated via orthology, IEA based on TUB1 (Sce), TUB3 (Sce)
- tuba4l (tubulin, alpha 4 like): implicated via orthology, IEA based on TUB3 (Sce)
- tuba5 (tubulin alpha 5): implicated via orthology, IEA based on TUB1 (Sce), TUB3 (Sce)
- tuba7l (tubulin, alpha 7 like): implicated via orthology, IEA based on TUB1 (Sce), TUB3 (Sce)
- tuba8l2 (tubulin, alpha 8 like 2): implicated via orthology, IEA based on TUB1 (Sce), TUB3 (Sce)
- tuba8l3 (tubulin, alpha 8 like 3): implicated via orthology, IEA based on TUB1 (Sce), TUB3 (Sce)
- tuba8l4 (tubulin, alpha 8 like 4): implicated via orthology, IEA based on TUB1 (Sce), TUB3 (Sce)
- tuba8l5 (tubulin, alpha 8 like 5): implicated via orthology, IEA based on TUB1 (Sce), TUB3 (Sce)
- vwf (von Willebrand factor): marker via orthology, IEA based on VWF (Hsa)
- wasa (WASP actin nucleation promoting factor a): implicated via orthology, IEA based on WAS (Hsa)
- wasb (WASP actin nucleation promoting factor b): implicated via orthology, IEA based on WAS (Hsa)
- zrsr2 (zinc finger (CCCH type), RNA-binding motif and serine/arginine rich 2): implicated via orthology, IEA based on ZRSR2 (Hsa)

Further genes annotated to more specific terms (68):
abcc2, actn1, bfb, c1galt1c1, c3a.3, c3a.6, c3b.1, c3b.2, ccl35.2, cd36, cd40, cd40lg, cd86, cfb, cfbl, cfhl5, dnmt3aa, dnmt3ab, dnmt3ba, dnmt3bb.1, dnmt3bb.2, dnmt3bb.3, dpyda, dpydb, f2,
fas, fez1, fez2b, gfi1b, gstm.1, gstm.2, hp, il1fma, il1rl1, il4, im:7151449, jam3a, jam3b, mhc2d8.45b1, mhc2dab, mhc2dbb, mhc2dcb, mhc2dgb, myh10, myh11a, myh11b, myh14, pecam1a, pecam1b, pla2g7,
plat, proca, ptpn22, rbm8a, sall4, stt3b, tfpia, tgfb1a, tgfb1b, thbd, tubb1, tubb2, tubb2b, tubb4ba, tubb4bb, tubb4bl, tubb5, zgc:65894

Disease: thrombocytopenia
A blood platelet disease that is characterized by low a platelet count in the blood.
Identifier: DOID:1588
Synonyms: thrombocytopenias; thrombopenia; thrombopenias
Parent terms: is a blood platelet disease
Child terms with annotated genes: MYH-9 related disease (6); congenital disorder of glycosylation Ix (1); congenital amegakaryocytic thrombocytopenia (2); platelet-type bleeding disorder 17 (1); platelet-type bleeding disorder 15 (1); IVIC syndrome (1); Jacobsen Syndrome (4); X-linked thrombocytopenia with beta-thalassemia (2); acquired thrombocytopenia (9); thrombocytopenia-absent radius syndrome (1); thrombocytopenia due to platelet alloimmunization (5); Thrombotic Microangiopathies (58); Isolated Macrothrombocytopenia (9)
